Organism: Homo sapiens
Source: ChIP-Atlas target genes
Method: ChIP-seq peaks within 1 kb of the transcription start site, averaged over public experiments; at most 1,000 genes are listed

Genes ranked by mean peak score (1000):
NPAS4, IQSEC3, XKR7, HTR5A, STX16, CPLX2, DPF2, RAB37, HEMK1, C3orf18, RANBP3, CELSR3, CHGB, HUNK, SLC36A1, NTSR2, GLRA1, MTRNR2L2, TRNP1, COCH, ABCC6, BARHL1, CYP2R1, PELATON, L1CAM,
RICTOR, GTF3C3, MRPL44, MMGT1, MED23, MTF2, INTS12, GSTCD, SIRAL2, TFB1M, DCP1A, FRA10AC1, KANSL3, CDK5RAP1, TACO1, LHFPL5, FAM227B, DTWD1, HEATR5A, MAPK8IP2, DIABLO, IPO4, TRIP4, STX18, SRRM3,
TIGD1, EIF4E2, SCRT2, NUF2, SCRT1, MTRNR2L8, USPL1, HMGB1, ZNF781, AAR2, SF3A3, RBM45, NHLRC1, ECI2, NSFL1C, CCDC88A, SCFD1, ANKRD36C, WTAP, SOD2, PET117, KAT14, MRPL39, CASC3, MNAT1,
LRRC37A3, RETSAT, C17orf75, PSMF1, EPHA10, SPOP, TLNRD1, RABGGTA, MRGPRF, DPY19L4, RPL27, GTF2H2C, GTF2H2, PLEKHM3, STMN3, TJP2, SLC7A6OS, PRMT7, RANBP2, SNAP25, NME1-NME2, NME1, TEFM, POLR2C, PMS2,
DDX1, AIMP2, GOT2, TMEM242, RAD54L2, NDUFAF5, ESF1, ZNF165, SCAND1, VTA1, NMBR, MAF1, SLC44A1, RAB5IF, PRMT5, GTF2H2C_2, E2F2, AP3S2, LRRC59, KDM3A, TNFSF10, PKP4, PEX3, ADAT2, WDR36,
DCAF10, UNC80, SLC25A21, MRPS31, SNRPD1, KATNA1, ANKRD36, COX16, TRPM6, NPPB, OGDHL, PRDM11, LONP2, COPS7B, ABCC11, ZNF843, MRPL40, HIRA, DTD2, AARS2, DYNLT2, ERMARD, POLR3E, DDX18, CHRNB2,
MMP24, LAMP1, TBC1D19, HECTD1, FARSA, PPARD, METTL9, FITM2, SLC33A1, DMAP1, SAR1B, PIK3R3, HBQ1, GINS1, EIF4A3, TMEM41A, POLR2D, KCNK12, HES3, MFF, HPCA, TTLL4, COPS8, MTIF2, SF3B6,
FAM228B, CCDC92B, MDP1, H4C12, RMND5A, NDUFS3, KBTBD4, DUS1L, KIF16B, EEF2K, TMA16, SLC39A3, VGF, MRPS18C, HELQ, LEMD3, GCFC2, IRF9, SEC23A, NDUFA12, MIPOL1, ZNF337, RPL37, FZD5, CRTAP,
PLCB1, IFT38, ATIC, POLE4, TATDN3, NSL1, FAM149B1, ECD, AURKAIP1, UBE2Q1, FAM133B, RPS7, MOB4, NCOA5, USP4, SLC24A1, INTS14, MYH7B, GSS, VWC2L, STAT3, MRPS23, NRL, NEURL2, CTSA,
TOX4, RAB2B, RTF2, RBBP9, PMVK, IKZF3, EXOSC6, FOXJ3, GPCPD1, WASHC2C, HEMK2, ABCA3, TM9SF1, SNX17, EIF2B4, DNAJC6, COMMD1, CCT4, TDRD7, UTP4, DERPC, CHTF8, CCNL1, ABHD12, NOL7,
CHGA, DRG2, MTERF1, SNRPB, CMTR2, CHRM4, NET1, BRMS1L, ARL6IP1, AHCY, SLC35A3, PPM1H, POLR2J3, OPA1, NDUFC2-KCTD14, NDUFC2, ATAD2B, RPS15A, PKIG, ZMPSTE24, STEAP1, MAP4K4, PUM2, MARCHF7, TVP23B,
EIF2B3, DUS2, DDX28, SNRPB2, G2E3, ERLEC1, CTNNB1, ASB3, APOH, SCGN, CFL2, USP30, SLX9, AQR, SCAF11, H4C3, EBAG9, SMG8, RALGAPA1, PARL, CRLS1, R3HCC1, EVI5, HDAC2, BPTF,
ATRN, GPR39, DCAF11, GORASP2, TTC4, TMEM106B, TMEM101, TAMM41, ANKAR, VRK2, TRDMT1, SLC12A5, SCNN1G, NDUFAF1, TINF2, EIF1AD, BANF1, TTPAL, TMEM14A, RRP1B, HSF2BP, GPT2, ZNG1B, H4C11, GRM1,
CCDC148, TPH2, SIPA1, RBBP5, MRPL58, RSPH3, MBIP, MAP2, SARAF, PIKFYVE, CDIP1, ZBTB45, SMIM26, SRP54, SIKE1, MIA2, ZHX2, LARS2, TUBGCP3, GNAL, TRMT61B, ALG1, ZC3H6, STMP1, PSME3,
DNAJC25-GNG10, DNAJC25, DDX46, LSM10, CDC16, RUVBL1, EEFSEC, XTBD1, CLASP2, CCR7, PTPRS, ITGB3BP, EFCAB7, ZNF292, SVOP, SLC30A6, TSLIG3B, TSEN15, TMC7, NDUFA10, LDAH, DHRS4, THOC3, PGBD5, OSBPL8,
SST, NUDT15, VWA8, TOP3B, RARS1, NDUFAB1, NBPF1, MFAP3, H4C15, H4C14, FAM114A2, VPS33A, NOC3L, RPS6, SEC13, ZGPAT, RNASEH1, EPM2A, ARFRP1, RRN3, VPS36, SRGAP1, TMBIM4, IDH3B, DEF6,
RNF141, HDDC2, EIF2D, RBM28, MRPS22, DNAH14, COA1, RWDD1, CAB39, PTPRN, PIGF, NECAP2, CRIPT, CCAR2, ADISSP, SLC45A4, DHDDS, FAN1, RTEL1, CTDSP2, YAE1, TRMT6, RAD50, MCM8, TBL3,
SCG3, TERF2IP, NDUFB4, KARS1, LSM2, CDKN2C, CCNC, ZNF23, MYO1B, MRPS2, LAMTOR5, PIERCE1, TM9SF4, OTUB2, MPHOSPH10, MCEE, DHRS4L2, RNF43, PAFAH2, METTL8, KPNB1, DCAF17, SRP68, PDE1C, MRM3,
GLOD4, EBPL, ZNF846, METTL5, CASP8, NUS1, TOB2, AP1G2, PGRMC2, ZER1, THEM4, NUP153, NSG2, MAN1A1, KLHDC4, ATXN2L, WFDC3, SRSF1, RMDN2, KCTD18, E2F6, DNTTIP1, C18orf21, AATF, PRICKLE4,
FRS3, DPY30, VSNL1, RFC1, BNIP1, AJUBA, ADPRHL1, NAPB, PTDSS1, MTERF3, XRN2, PRKRA, PRKCE, PJVK, FRMD3, SACK1D, SSBP1, SNRPE, MC1R, HDAC4, ZNF341, KIAA1958, HMGA1, HSDL2-AS1, UGGT1,
UBFD1, SUPT7L, SLC4A1AP, MRPL45, EARS2, CSTF1, AURKA, FAM162A, MIX23, CCDC107, ZNF286A, COIL, SLCO4C1, LTV1, FBXO4, TMEM230, THUMPD1, TBC1D13, UCHL3, COMMD6, SLC25A10, PTPN4, MSH2, CCR6, PFDN4,
NLRC4, AGK, ZSCAN12, TMX3, RPS20, RNF130, PDE11A, MARCHF4, FAM177A1, CCDC102B, PPP4R3B, P4HA1, KCTD14, FGFBP3, VARS2, TTI1, RPRD1B, FAM120B, PREPL, NAXE, MAPK1IP1L, EFTUD2, DSTYK, DNAAF19, CAMKMT,
TOMM5, FANCI, CERS6, ACSL3, ZNF770, LATS1, HUS1, CALM1, ALG10, ZNF391, PELO, PDRG1, ITGA1, KIAA1586, HINT3, TMEM248, POLR3B, PCNA, SGF29, ERCC6L2, CPSF1, NPHP1, C5orf24, ATP6V1B2, AGPS,
ACAD9, TANK, TAF10, SF3B5, KHDRBS1, ZCCHC3, XYLB, PLS1, THUMPD3, SPPL2A, ZKSCAN2, RPTOR, ODC1, SPAG16, RPL38, RIOK1, PHF3, NAGK, FERMT1, CHD8, CAGE1, C14orf119, BAG2, ACIN1, UBE2Z,
TTL, TBCD, SNAP47, RSAD1, JMJD4, HSPE1-MOB4, HSPE1, HSPD1, GEMIN7, CIAO2B, CES2, ALG10B, ZNF609, STK25, RPL6, PTPN11, GCA, EDC4, DNPH1, PCNX4, NOL10, DNAJC19, CCDC134, ZSCAN9, HMGCR,
BIRC6, PGBD2, TSFM, GMCL1, DGCR2, WDR35, TMEM170A, SLC35F5, HAAO, FUS, AHI1, PHF1, KMT2C, CPPED1, YAF2, UBOX5, NUP54, FASTKD5, EPRS1, CBFA2T2, VPS25, RPL5, C19orf53, ALKBH3, ABRAXAS1,
ZSCAN30, TOMM6, PYGB, NDUFS7, MED4, CDS2, AMZ2, STEAP2, RABL2B, PPP2CA, MAN2C1, LRRC57, HERC3, HAUS2, WDR45B, TOMM34, TDP2, INTS5, ACOT13, PNPT1, ANKEF1, XPO5, SRXN1, POLH, KIFC1,
CTR9, HESX1, DDX19A, APPL1, ZNF501, VPS72, USP40, PAQR4, KHK, DHX8, USP14, NT5DC1, TRMU, SF3A2, ROMO1, PLEKHJ1, NFS1, EIF3E, EEF2KMT, COMMD2, C6orf89, SUGCT, MRPL53, MPLKIP, TMEM18,
RGPD8, RGPD6, RGPD5, MRPS5, GOSR1, ZNG1A, WDFY1, PMS1, ORMDL1, ESCO1, ELP5, CTDNEP1, CMTR1, CCDC83, ADRA1D, PTEN, PDCL3, NOXA1, KLLN, DTWD2, ARL14EP, ACBD6, ZNF461, UQCC1, TMX4,
MEMO1, EXOC2, DNMT3A, ZNF212, SOWAHC, SEPTIN10, PINX1, ENOSF1, CEP120, VEZT, UBR4, SNAPC5, SLC25A36, MRPL21, SLC60A2, IGHMBP2, HM13, GID8, FGD6, DNAJC10, DIDO1, DENR, CHD1L, ARHGAP29, PSMD3,
CSE1L, CNPY3, STK4, ASCC3, ADGRG6, TMX1, TCFL5, SNX5, RRP9, PLEKHB1, PARP3, MGME1, EEF1AKMT2, BICD1, AVPI1, AGGF1, ZNF343, ZMYM6, TRMT11, SPRYD7, NOTCH2NLC, IQCH, AAGAB, ZKSCAN8, SEC24A,
LDHD, HNRNPLL, ZSCAN22, PRORP, PPP2R3C, SRSF3, FRG1, HAPSTR1, ATP5MC2, ZNF3, SCAND3, WDR24, TRAF6, THNSL1, SEC11A, RAG1, MTHFD2L, LUC7L, KCTD5, IARS1, ABCF1, VAPB, USP10, SRSF9, RAB18,
HS1BP3, DYNLL1, CPNE4, ABCB6, NACA, KLHDC8B, CILK1, TRPC4AP, DCXR, DCAF8, CGGBP1, C3orf38, ZC3H15, WDR11, PPP1CB, PDZD9, WASL, MMADHC, EXOC6B, CHMP7, THOC1, NUBP1, MRPL3, KRR1, GEMIN2,
ZSWIM7, TTC19, TRIB1, SUPT3H, NFKBIA, CBS, CIMIP6, BRF2, BCL2L2-PABPN1, BCL2L2, AP5S1, WASHC4, SIK2, C10orf88, NOL11, LONP1, FXN, CATSPERD, ZCCHC4, PYURF, PIGY, MKRN2, EXD2, DCUN1D5, DCP1B,
CWC25, CHMP4A, CEP350, CEP295, TMEM237, PYROXD1, TMEM186, TMEM14B, PMM2, MRPL38, LIG4, GDAP1L1, ABHD13, TP53I3, SMAD5, JRKL, HLCS, DSTN, CCDC82, BFSP1, SEC14L1, PRADC1, FBXO33, DSP, DBI,
CCT7, C2orf76, WASHC5, SEZ6, NSMCE2, WWOX, UGDH, TNPO1, PSMA6, NRF1, GPN1, CCDC121, NR1H3, CFAP20, BMS1, ACP2, VIRMA, PEDS1-UBE2V1, PEDS1, IFT52, F5, CRNKL1, CFAP61, CAMLG, ANKRD36B,
SNRPC, SAYSD1, PRRT1B, PCID2, LARP1, CUL4A, B4GALNT1, TEX261, RHOT2, NFATC4, CDK5RAP3, SMC5, PRPF18, POGK, MLLT1, KLF11, EEA1, DNAJC11, CA5A, PDS5B, NAE1, TSLIG3A, FAM76B, CEP57, ZCWPW2,
POLR1F, POLE3, PAK4, MRPL16, IST1, H3C3, GFM1, COG2, C9orf43, PEX39, AZI2, ATXN1L, VPS29, RAD9B, NMRAL1, HMOX2, BRIX1, ZCCHC9, VCPKMT, PTP4A2, NUCLEOLIN, BLOC1S6, ZNF219, SOS1, SLC25A40,
PIMREG, MRTFB, MDN1, DBF4, C16orf46, ALKBH2, WIPI2, IFT56, RINT1, PIGU, NR1H2, NDEL1, CLN5, SNF8, RPS3A, RNF6, RHOG, NOP14, MRPL27, MRPL19, GRK4, EME1, E2F4, UQCC6, ASF1A,
ACSF3, ZSCAN25, SUMF2, SLC39A13, R3HDM2, POLR1H, MXD1, MAML3, HIBCH, EIF2S2, ARFGEF2, APMAP, ZNF84, CHEK1, ARL2BP, ZNF248, ZC3H10, YARS1, SLF2, S100PBP, OSGEPL1, NOC4L, LACC1, GPT, DDX51

Factor: ZNF691 (zinc finger protein 691)
